Organism: Schizosaccharomyces pombe
Source: PomBase single-locus phenotype annotations

Genes whose perturbation gives this phenotype (2):
- set2 (histone lysine H3-K36 methyltransferase Set2): set2delta (deletion, Chromatin immunoprecipitation experiment) PMID:27268234
- alp13 (Clr6 histone deacetylase complex, chromodomain subunit Alp13/Eaf3): alp13delta (deletion, Chromatin immunoprecipitation experiment) PMID:27268234

Phenotype: increased histone H4-K20 monomethylation in transcribed regions during mitotic G2/M phase
A cellular process phenotype observed in the G2/M phase of the mitotic cycle in which monomethylation of lysine at position 20 of histone H4 in regions of the genome that are actively transcribed occurs to a greater extent than normal.
Identifier: FYPO:0008220
Parent terms: is a increased histone H4-K20 monomethylation during vegetative growth
